# status asthmaticus

Organism: Drosophila melanogaster
Source: Alliance of Genome Resources disease annotations
Evidence codes: IEA electronic annotation

An acute asthma that is characterized by an acute episode with a progressive severity that is poorly responsive to standard therapeutic measures, regardless of disease severity or phenotypic variant.

Associated genes (4):
- cd (cardinal): marker via orthology, IEA based on MPO (Hsa)
- CG10211 (uncharacterized protein): marker via orthology, IEA based on MPO (Hsa)
- cysu (Curly Su): marker via orthology, IEA based on MPO (Hsa)
- Pxt (Peroxinectin-like): marker via orthology, IEA based on MPO (Hsa)

Identifier: DOID:9362
Synonyms: Asthmatic Crises; Asthmatic Crisis; Asthmatic Shock; Asthmatic Shocks; asthma with status asthmaticus; severe asthma attack
Parent terms: is a acute asthma
